3-hydroxyacyl-CoA dehydratase activity
Homo sapiens, Harmonizome dataset GO Molecular Function Annotations 2025

Catalysis of the reaction: alkene-CoA + H2O = alcohol-CoA. Substrates are crotonoyl-CoA (producing 3-hydroxyacyl-CoA) and 2,3-didehydro-pimeloyl-CoA (producing 3-hydroxypimeloyl-CoA). (Gene Ontology, GO_0018812)

Link: http://amigo.geneontology.org/amigo/term/GO:0018812
Set type: molecular function
Association: gene-molecular function associations from curated gene annotations
Measurement: association by literature curation

Genes (7):
- HACD2 (3-hydroxyacyl-CoA dehydratase 2)
- HSD17B4 (hydroxysteroid 17-beta dehydrogenase 4)
- HACD3 (3-hydroxyacyl-CoA dehydratase 3)
- HACD4 (3-hydroxyacyl-CoA dehydratase 4)
- HTD2 (hydroxyacyl-thioester dehydratase type 2)
- EHHADH (enoyl-CoA hydratase and 3-hydroxyacyl CoA dehydrogenase)
- HACD1 (3-hydroxyacyl-CoA dehydratase 1)
